# Anodontia

Organism: Homo sapiens
Source: Enrichr library GeDiPNet 2023
Set type: genes associated with a disease
Resource: http://gedipnet.bicnirrh.res.in/

Genes (30):
- NOL11 (nucleolar protein 11)
- DVL3 (dishevelled segment polarity protein 3)
- IFT122 (intraflagellar transport 122)
- CACNA1S (calcium voltage-gated channel subunit alpha1 S)
- MSX1 (msh homeobox 1)
- DCAF17 (DDB1 and CUL4 associated factor 17)
- EDA (ectodysplasin A)
- WNT5A (Wnt family member 5A)
- WDR35 (WD repeat domain 35)
- ARHGAP15 (Rho GTPase activating protein 15)
- FZD2 (frizzled class receptor 2)
- C1R (complement C1r)
- FOXP1 (forkhead box P1)
- RPS6KA3 (ribosomal protein S6 kinase A3)
- NECTIN1 (nectin cell adhesion molecule 1)
- WNT10A (Wnt family member 10A)
- IRX5 (iroquois homeobox 5)
- EDAR (ectodysplasin A receptor)
- LTBP3 (latent transforming growth factor beta binding protein 3)
- EDARADD (EDAR associated via death domain)
- C1S (complement C1s)
- UBR1 (ubiquitin protein ligase E3 component n-recognin 1)
- LRP6 (LDL receptor related protein 6)
- OFD1 (OFD1 centriole and centriolar satellite protein)
- DVL1 (dishevelled segment polarity protein 1)
- RIPK4 (receptor interacting serine/threonine kinase 4)
- RAB23 (RAB23, member RAS oncogene family)
- FLNA (filamin A)
- PLEKHM1 (pleckstrin homology and RUN domain containing M1)
- KCTD1 (potassium channel tetramerization domain containing 1)
